# lipase activator activity

Organism: Gallus gallus
Source: Gene Ontology annotations
Aspect: molecular function
Evidence codes: IEA electronic annotation

Binds to and increases the activity of a lipase, an enzyme that catalyzes of the hydrolysis of a lipid.

Genes annotated directly (3):
- ABHD4 (abhydrolase domain containing 4): enables, IEA
- APOA5 (apolipoprotein A5): enables, IEA
- FABP4 (fatty acid binding protein 4): enables, IEA

Further genes annotated to more specific terms (8):
SRC, PLAA, NSMAF, LCK, PDGFRB, HRAS, FYN, ARL1

Identifier: GO:0060229
Parent terms: is a enzyme activator activity
Child terms with annotated genes: phospholipase activator activity (7); sphingomyelin phosphodiesterase activator activity (1); lipoprotein lipase activator activity (1)
